GO Cellular Component 2026
Organism: Homo sapiens
Source: Enrichr
Each entry lists genes annotated to a Gene Ontology cellular component.

Serine Palmitoyltransferase Complex (GO:0017059): ORMDL1, ORMDL2, ORMDL3, SPTLC1, SPTLC2, SPTLC3, SPTSSA, SPTSSB
COPI-coated Vesicle (GO:0030137): KDELR1, KDELR2, KDELR3, TMED10, TMED2, VMA12, VMA22
Endodeoxyribonuclease Complex (GO:1905347): EME1, EME2, MUS81, RAG1, SLX4
ATP-binding Cassette (ABC) Transporter Complex (GO:0043190): ABCA2, ABCB6, ABCB8, ABCD4, ABCG5, ABCG8
ATPase Dependent Transmembrane Transport Complex (GO:0098533): ABCA2, ABCB6, ABCB8, ABCD4, ABCG5, ABCG8, SLC9A1
Sarcoglycan Complex (GO:0016012): SGCA, SGCB, SGCD, SGCE, SGCG, SGCZ
Intermediate-density Lipoprotein Particle (GO:0034363): APOB, APOC2, APOC3, APOE, APP
Astrocyte End-Foot (GO:0097450): ADGRG1, AQP4, ATP1B2, CLCN2, HEPACAM, SLC2A13
Histone Locus Body (GO:0035363): CRAMP1, ELL, ICE1, ICE2, ZC3H8
Eukaryotic 43S Preinitiation Complex (GO:0016282): DHX29, EIF1, EIF1AX, EIF1B, EIF3H
Bleb (GO:0032059): ANLN, P2RX7, PANX1, PTPRC, TPM1
Postsynaptic Actin Cytoskeleton (GO:0098871): ACTB, ACTN4, KPTN, MYH10, MYO9B
Chloride Channel Complex (GO:0034707): ANO6, BEST1, BEST2, CLCN7, GLRA3, GLRB
PAM Complex, Tim23 Associated Import Motor (GO:0001405): DNAJC15, DNAJC19, GRPEL1, GRPEL2, PAM16, TIMM44
Alveolar Lamellar Body (GO:0097208): ABCA3, CTSH, LAMP3, NAPSA, SFTPB, SFTPC, TMEM63B
Transcription Factor AP-1 Complex (GO:0035976): FOS, FOSL2, JUN, JUNB, JUND
Phagolysosome (GO:0032010): ADAM8, MPEG1, NCF1, NCF2, NCF4, PLA2G5
Nuclear Stress Granule (GO:0097165): DHX9, EIF4A1, HSF1, PKP1, RBFOX1, SUMO1, SYMPK, TIA1
Mitochondrial Complex I Intermediate Assembly Complex (GO:0160295): ACAD9, COA1, ECSIT, NDUFAF1, TMEM126B, TMEM186
Alpha-beta T Cell Receptor Complex (GO:0042105): CD247, CD3D, CD3E, CD3G, TRA, TRB
Clathrin-sculpted Gamma-Aminobutyric Acid Transport Vesicle (GO:0061200): DNAJC5, GAD1, GAD2, HSPA8, RAB3A, SLC32A1, SYT1, VAMP2
Clathrin-sculpted Gamma-Aminobutyric Acid Transport Vesicle Membrane (GO:0061202): DNAJC5, GAD1, GAD2, HSPA8, RAB3A, SLC32A1, SYT1, VAMP2
NatA Complex (GO:0031415): NAA10, NAA11, NAA15, NAA16, NAA50
EKC/KEOPS Complex (GO:0000408): GON7, LAGE3, OSGEP, TP53RK, TPRKB
Trans-Golgi Network Transport Vesicle Membrane (GO:0012510): AP2A1, AP4B1, NCALD, RASSF9, SYNRG
Cul4B-RING E3 Ubiquitin Ligase Complex (GO:0031465): CUL4B, DDB1, DDB2, DTL, RBX1
Astral Microtubule (GO:0000235): CCSAP, FAM161A, KIF18A, KIF18B, MAP9, NUMA1, PAFAH1B1
Cul7-RING Ubiquitin Ligase Complex (GO:0031467): CUL7, CUL9, FBXW8, RBX1, SKP1
Cyclin/CDK Positive Transcription Elongation Factor Complex (GO:0008024): CCNK, CCNT1, CCNT2, CDK12, CDK13, CDK9, RB1, SNW1
Protein Phosphatase 4 Complex (GO:0030289): PPP4R1, PPP4R2, PPP4R3A, PPP4R3B, PPP4R3C
Pyruvate Dehydrogenase Complex (GO:0045254): DLAT, DLD, PDHA1, PDHA2, PDHB, PDHX, PDK2
CD95 Death-Inducing Signaling Complex (GO:0031265): CASP10, CASP8, CFLAR, FADD, FAF1, FAS
Cytoplasmic Side of Endosome Membrane (GO:0010009): CDIP1, LITAF, LITAFD, MICALL1, RAB21, RAB5A, SNX5
Membrane Attack Complex (GO:0005579): C5, C6, C7, C8A, C8B, C8G, C9
Collagen Type IV Trimer (GO:0005587): COL4A1, COL4A2, COL4A3, COL4A4, COL4A5, COL4A6
Schaffer Collateral - CA1 Synapse (GO:0098685): ABR, BCR, GRIA1, GRIA2, IQSEC2, RAP2A
RDNA Heterochromatin (GO:0033553): BAZ2A, NOP53, RRP8, SIRT1, SUV39H1
Endoplasmic Reticulum Tubular Network Membrane (GO:0098826): ATL1, ATL2, ATL3, LNPK, RTN4
Insulin-responsive Compartment (GO:0032593): DENND4C, EPHA5, MYO5A, RAB10, RAB13, RAB4A, RAB4B, SLC2A4
Sec61 Translocon Complex (GO:0005784): ARL6IP1, SEC61A1, SEC61A2, SEC61B, SEC61G, SSR4
